PE(18:4(6Z,9Z,12Z,15Z)/18:0)
Homo sapiens, Harmonizome dataset HMDB Metabolites of Enzymes

Link: http://www.hmdb.ca/metabolites/HMDB09189
Set type: metabolite
Association: protein-metabolite associations by manual literature curation
Measurement: association by literature curation

Genes (42):
- ATP10B (ATPase phospholipid transporting 10B (putative))
- PLSCR2 (phospholipid scramblase 2)
- PLD2 (phospholipase D2)
- NAPEPLD (N-acyl phosphatidylethanolamine phospholipase D)
- PLSCR1 (phospholipid scramblase 1)
- PLA2G12B (phospholipase A2 group XIIB)
- PLA2G5 (phospholipase A2 group V)
- ATP8B1 (ATPase phospholipid transporting 8B1)
- ABHD4 (abhydrolase domain containing 4, N-acyl phospholipase B)
- PLSCR3 (phospholipid scramblase 3)
- PLTP (phospholipid transfer protein)
- PEBP4 (phosphatidylethanolamine binding protein 4)
- PLSCR4 (phospholipid scramblase 4)
- PLD4 (phospholipase D family member 4)
- PEMT (phosphatidylethanolamine N-methyltransferase)
- PLA2G1B (phospholipase A2 group IB)
- PLD3 (phospholipase D family member 3)
- PLSCR5 (phospholipid scramblase family member 5)
- ATP11C (ATPase phospholipid transporting 11C (ATP11C blood group))
- PLA2G2E (phospholipase A2 group IIE)
- ATP8B2 (ATPase phospholipid transporting 8B2)
- CEPT1 (choline/ethanolamine phosphotransferase 1)
- PISD (phosphatidylserine decarboxylase)
- PLA2G2F (phospholipase A2 group IIF)
- PLA2G4B (phospholipase A2 group IVB)
- PLD1 (phospholipase D1)
- PLA2G3 (phospholipase A2 group III)
- PLA2G10 (phospholipase A2 group X)
- ATP8B3 (ATPase phospholipid transporting 8B3)
- PLA2G2D (phospholipase A2 group IID)
- ATP11B (ATPase phospholipid transporting 11B (putative))
- ATP9A (ATPase phospholipid transporting 9A)
- ATP10D (ATPase phospholipid transporting 10D (putative))
- ATP8B4 (ATPase phospholipid transporting 8B4 (putative))
- SELENOI (selenoprotein I)
- ATP8A1 (ATPase phospholipid transporting 8A1)
- ATP10A (ATPase phospholipid transporting 10A (putative))
- PEBP1 (phosphatidylethanolamine binding protein 1)
- ATP11A (ATPase phospholipid transporting 11A)
- ATP8A2 (ATPase phospholipid transporting 8A2)
- PLA2G6 (phospholipase A2 group VI)
- PLA2G4A (phospholipase A2 group IVA)
